MMP27 (Homo sapiens): relations recorded in MSigDB transcription factor motif sets

MMP27 has its expression controlled by CEBPA; CEBPB; HNF1A; LHX3; PRRX2; VSX1; ZHX2.